# protein demethylation

Organism: Nakaseomyces glabratus CBS 138
Source: Gene Ontology annotations
Aspect: biological process
Evidence codes: IEA electronic annotation

The removal of a methyl group, from a protein amino acid. A methyl group is derived from methane by the removal of a hydrogen atom.

Genes annotated directly (1):
- CAGL0J10736g: acts upstream of or within, IEA

Identifier: GO:0006482
Synonyms: protein amino acid demethylation
Parent terms: is a protein dealkylation; is a demethylation
